Organism: Homo sapiens
Source: miEAA, GO Annotations indirect mature

microRNAs (10):
- hsa-miR-4712-3p
- hsa-miR-26b-5p
- hsa-miR-1236-3p
- hsa-miR-337-3p
- hsa-miR-34a-5p
- hsa-miR-202-5p
- hsa-miR-412-3p
- hsa-miR-6837-3p
- hsa-miR-6754-3p
- hsa-miR-6515-3p

microRNA set: signaling receptor ligand precursor processing (GO:0140448)
